Organism: Homo sapiens
Source: DSigDB
Evidence: text mining of abstracts

Genes named with it (5):
- GCG (glucagon): PMID 22374243, 21740812, 23662125, 21681275, 21099303
- INS (insulin): PMID 23831626, 22667123, 20620533, 20620532, 23643565, 20149300
- NEUROG3 (neurogenin 3): PMID 22310720, 20306305, 23271274, 21681275, 21099303, 22490341
- PDX1 (pancreatic and duodenal homeobox 1): PMID 23831626, 22667123, 24567935, 22295709, 23271432, 21837359
- SLC2A2 (solute carrier family 2 member 2): PMID 23643565, 24567935, 22295709, 23271274, 22490341

Compound: DITHIZONE
